Organism: Homo sapiens
Source: GeneSigDB
Tissue: Stomach
Study organism: Human
Platform: Custom cDNA Array
Source paper: PMID 20686847, Table21

Genes (20):
- ACSL5 (acyl-CoA synthetase long chain family member 5)
- AGPAT2 (1-acylglycerol-3-phosphate O-acyltransferase 2)
- AGR3 (anterior gradient 3, protein disulphide isomerase family member)
- ANXA2 (annexin A2)
- AOC1 (amine oxidase copper containing 1)
- BGN (biglycan)
- CDH17 (cadherin 17)
- CTSA (cathepsin A)
- DGAT1 (diacylglycerol O-acyltransferase 1)
- EPHB4 (EPH receptor B4)
- ETHE1 (ETHE1 persulfide dioxygenase)
- ETV4 (ETS variant transcription factor 4)
- FZD7 (frizzled class receptor 7)
- KLK10 (kallikrein related peptidase 10)
- LGALS4 (galectin 4)
- MDK (midkine)
- PLCB3 (phospholipase C beta 3)
- S100A10 (S100 calcium binding protein A10)
- S100A6 (S100 calcium binding protein A6)
- TP53I11 (tumor protein p53 inducible protein 11)

Signature: Stomach_Li10_22genes
Table 2. Genes commonly up-regulated in gastric cancer
